# aspartyl-tRNA aminoacylation

Organism: Aspergillus nidulans FGSC A4
Source: Gene Ontology annotations
Aspect: biological process
Evidence codes: IEA electronic annotation

The process of coupling aspartate to aspartyl-tRNA, catalyzed by aspartyl-tRNA synthetase. The aspartyl-tRNA synthetase is a class-II synthetase. The activated amino acid is transferred to the 3'-OH group of an aspartic acid accetping tRNA.

Genes annotated directly (1):
- dps1 (aspartate--tRNA ligase dps1): involved in, IEA

Further genes annotated to more specific terms (1):
- ANIA_01710 (aspartate--tRNA ligase MSD1)

Identifier: GO:0006422
Parent terms: is a tRNA aminoacylation for protein translation
Child terms with annotated genes: mitochondrial aspartyl-tRNA aminoacylation (1)
